Organism: Mus musculus
Source: miEAA, miRBase Seed family mature

microRNAs (2):
mmu-miR-3102-5p, mmu-miR-702-5p

microRNA set: UGAGUGG
